Organism: Rattus norvegicus
Source: Alliance of Genome Resources disease annotations
Evidence codes: IEA electronic annotation

Associated genes (6):
- Atp5mc3 (ATP synthase membrane subunit c locus 3): implicated via orthology, IEA based on ATPsynC (Dme)
- Atp5mc2l2 (ATP synthase membrane subunit c locus 2 like 2): implicated via orthology, IEA based on ATPsynC (Dme)
- Atp5mc1l2 (ATP synthase membrane subunit c locus 1 like 2): implicated via orthology, IEA based on ATPsynC (Dme)
- Atp5mc2 (ATP synthase membrane subunit c locus 2): implicated via orthology, IEA based on ATPsynC (Dme)
- Atp5mc1 (ATP synthase membrane subunit c locus 1): implicated via orthology, IEA based on ATPsynC (Dme)
- Atp5mc2l1 (ATP synthase membrane subunit c locus 2 like 1): implicated via orthology, IEA based on ATPsynC (Dme)

Further genes annotated to more specific terms (9):
- Atp5f1d (ATP synthase F1 subunit delta)
- Atp5mk (ATP synthase membrane subunit K)
- Tmem70 (transmembrane protein 70)
- Atp5mk-ps2 (ATP synthase membrane subunit K, pseudogene 2)
- Atp5f1a (ATP synthase F1 subunit alpha)
- LOC100361879 (ATP synthase subunit epsilon, mitochondrial-like)
- Atpaf2
- Atp5f1e (ATP synthase F1 subunit epsilon)
- Atp5po (ATP synthase peripheral stalk subunit OSCP)

Disease: mitochondrial complex V (ATP synthase) deficiency
A mitochondrial metabolism disease characterized by impaired function of one or more of the proteins making up the mitochondrial proton-transporting ATP synthase complex.
Identifier: DOID:0111143
Parent terms: is a mitochondrial metabolism disease
Child terms with annotated genes: mitochondrial complex V (ATP synthase) deficiency nuclear type 1 (1); mitochondrial complex V (ATP synthase) deficiency nuclear type 2 (1); mitochondrial complex V (ATP synthase) deficiency nuclear type 3 (2); mitochondrial complex V (ATP synthase) deficiency nuclear type 4 (1); mitochondrial complex V (ATP synthase) deficiency nuclear type 5 (1); mitochondrial complex V (ATP synthase) deficiency nuclear type 7 (1); mitochondrial complex V (ATP synthase) deficiency nuclear type 6 (2)
